Organism: Dictyostelium discoideum
Source: Gene Ontology annotations
Aspect: cellular component
Evidence codes: ISS sequence or structural similarity

Genes annotated directly (1):
- dgat2 (diacylglycerol O-acyltransferase 2): located in, ISS

GO term: perinuclear endoplasmic reticulum membrane
The membrane of the perinuclear endoplasmic reticulum, which is the portion of endoplasmic reticulum, the intracellular network of tubules and cisternae, that occurs near the nucleus.
Identifier: GO:1990578
Synonyms: perinuclear ER membrane
Parent terms: is a organelle membrane; part of endoplasmic reticulum membrane; part of perinuclear endoplasmic reticulum
